LRP3 (Homo sapiens): relations recorded in curated interaction databases

LRP3 interacts with C1QBP (BioGRID) [PMID 33961781]; CISD2 (BioGRID) [PMID 33961781]; DNAJC18 (BioGRID) [PMID 33961781]; DNAJC30 (BioGRID) [PMID 33961781]; DNPEP (BioGRID) [PMID 33961781]; EGFL7 (BioGRID) [PMID 33961781]; EMILIN2 (BioGRID) [PMID 33961781]; ENTREP3 (BioGRID) [PMID 33961781]; FUT4 (BioGRID) [PMID 33961781]; GGA1 (IntAct/BioGRID/HPRD) [PMID 11390366]; GGA2 (IntAct/HPRD) [PMID 11390366]; GRAMD1A (BioGRID) [PMID 33961781]; HECW2 (BioGRID) [PMID 33961781]; ITCH (BioGRID) [PMID 33961781]; KCNT2 (BioGRID) [PMID 33961781]; LMBR1 (BioGRID) [PMID 33961781]; LRP12 (BioGRID) [PMID 33961781]; MANEA (BioGRID) [PMID 33961781]; MTNR1A (IntAct/BioGRID) [PMID 26514267]; NEDD4 (BioGRID) [PMID 33961781]; NEDD4L (BioGRID) [PMID 33961781]; NUS1 (BioGRID) [PMID 33961781]; PDE3B (BioGRID) [PMID 33961781]; PIGA (BioGRID) [PMID 33961781]; PIGQ (BioGRID) [PMID 33961781].
LRP3 interacts with PLD6 (BioGRID) [PMID 33961781]; PNPLA6 (BioGRID) [PMID 33961781]; POM121 (BioGRID) [PMID 33961781]; POM121C (BioGRID) [PMID 33961781]; PPP1R15B (BioGRID) [PMID 33961781]; SARAF (BioGRID) [PMID 33961781]; ST7 (BioGRID) [PMID 33961781]; SUN1 (BioGRID) [PMID 33961781]; SUN2 (BioGRID) [PMID 33961781]; SYNE1 (BioGRID) [PMID 33961781]; SYNE2 (BioGRID) [PMID 33961781]; TMEM131L (BioGRID) [PMID 33961781]; TOP3B (BioGRID) [PMID 35748872]; TRPM3 (BioGRID) [PMID 33961781]; TYW1 (BioGRID) [PMID 33961781]; WWOX (BioGRID) [PMID 33961781]; ZNF100 (BioGRID) [PMID 33961781]; ZNF101 (BioGRID) [PMID 33961781]; ZNF324 (BioGRID) [PMID 33961781]; ZNF324B (BioGRID) [PMID 33961781]; ZNF444 (BioGRID) [PMID 33961781]; ZNF579 (BioGRID) [PMID 33961781]; ZNF696 (BioGRID) [PMID 33961781].